Organism: Pseudomonas aeruginosa PAO1
Source: iModulonDB, dataset precise364
Method: independent component analysis of an RNA expression compendium
Expression variance explained: 1.04%

Member genes:
- exoT (PA0044): exoenzyme T [Function unknown]
- pscU (PA1690): translocation protein in type III secretion [Intracellular trafficking, secretion, and vesicular transport]
- pscT (PA1691): translocation protein in type III secretion [Intracellular trafficking, secretion, and vesicular transport]
- PA1692: translocation protein in type III secretion [Intracellular trafficking, secretion, and vesicular transport]
- pscQ (PA1694): type III secretion system protein [Cell motility]
- pscP (PA1695): translocation protein in type III secretion [Function unknown]
- pscO (PA1696): translocation protein in type III secretion [Function unknown]
- PA1697: type III secretion system ATPase [Cell motility]
- popN (PA1698): type III secretion outer membrane protein PopN [Function unknown]
- PA1699: hypothetical protein [Function unknown]
- PA1700: hypothetical protein [Function unknown]
- PA1701: hypothetical protein [Function unknown]
- PA1702: hypothetical protein [Post-translational modification, protein turnover,and chaperones]
- pcrD (PA1703): type III secretory apparatus protein PcrD [Intracellular trafficking, secretion, and vesicular transport]
- pcrG (PA1705): type III secretion regulator [Function unknown]
- pcrV (PA1706): type III secretion protein PcrV [Function unknown]
- pcrH (PA1707): regulatory protein PcrH [Function unknown]
- popB (PA1708): translocator protein PopB [Function unknown]
- popD (PA1709): translocator outer membrane protein PopD [Function unknown]
- exsC (PA1710): exoenzyme S synthesis protein ExsC [Function unknown]
- PA1711: hypothetical protein
- exsB (PA1712): exoenzyme S synthesis protein ExsB [Function unknown]
- exsA (PA1713): exoenzyme S transcriptional regulator ExsA [Transcription]
- exsD (PA1714): hypothetical protein [Function unknown]
- pscB (PA1715): type III export apparatus protein [Post-translational modification, protein turnover,and chaperones]
- pscC (PA1716): type III secretion outer membrane protein PscC [Cell motility]
- pscD (PA1717): type III export protein PscD [Signal transduction mechanisms]
- pscE (PA1718): type III export protein PscE
- pscF (PA1719): type III export protein PscF [Function unknown]
- pscG (PA1720): type III export protein PscG [Function unknown]
- pscH (PA1721): type III export protein PscH [Function unknown]
- pscI (PA1722): type III export protein PscI [Function unknown]
- pscJ (PA1723): type III export protein PscJ [Intracellular trafficking, secretion, and vesicular transport]
- pscK (PA1724): type III export protein PscK [Function unknown]
- pscL (PA1725): type III secretion system protein [Cell motility]
- exoY (PA2191): adenylate cyclase [Cell wall/membrane/envelope biogenesis]
- exoS (PA3841): exoenzyme S [Function unknown]
- PA3842: chaperone [Transcription]

iModulon: ExsB iModulon
Regulator: ExsB
Function: T3SS system
Category: Secretion System
Overlap with the known regulon: precision 100%, recall 34%
